Organism: Danio rerio
Source: Gene Ontology annotations
Aspect: molecular function
Evidence codes: IBA biological aspect of ancestor; IEA electronic annotation

Genes annotated directly (2):
- acy3.1 (aspartoacylase (aminocyclase) 3, tandem duplicate 1): enables, IBA; IEA
- acy3.2 (aspartoacylase (aminocyclase) 3, tandem duplicate 2): enables, IBA; IEA

Genes annotated directly: enables, IEA (4):
pm20d1.2, pm20d1.1, pter, acy1

GO term: aminoacylase activity
Catalysis of the reaction: an N-acyl-L-amino acid + H2O = a carboxylate + an L-amino acid.
Identifier: GO:0004046
Parent terms: is a hydrolase activity, acting on carbon-nitrogen (but not peptide) bonds, in linear amides
